microRNA set: centriole replication (GO:0007099)
Species: Homo sapiens
Database: miEAA, GO Annotations indirect mature

microRNAs (269):
hsa-let-7a-5p, hsa-let-7b-5p, hsa-let-7c-5p, hsa-let-7d-5p, hsa-let-7e-5p, hsa-let-7f-5p, hsa-let-7g-5p, hsa-let-7i-5p, hsa-miR-1-3p, hsa-miR-103a-3p, hsa-miR-106a-5p, hsa-miR-106b-5p, hsa-miR-10b-5p, hsa-miR-1183, hsa-miR-1229-3p, hsa-miR-1236-3p, hsa-miR-124-3p, hsa-miR-1251-3p, hsa-miR-1260b, hsa-miR-1278, hsa-miR-128-3p, hsa-miR-129-2-3p, hsa-miR-129-5p, hsa-miR-1292-3p, hsa-miR-1296-5p,
hsa-miR-1301-3p, hsa-miR-1304-3p, hsa-miR-135a-5p, hsa-miR-135b-5p, hsa-miR-142-3p, hsa-miR-1470, hsa-miR-149-5p, hsa-miR-150-5p, hsa-miR-153-5p, hsa-miR-155-5p, hsa-miR-15a-5p, hsa-miR-16-5p, hsa-miR-17-5p, hsa-miR-186-3p, hsa-miR-186-5p, hsa-miR-18a-3p, hsa-miR-18a-5p, hsa-miR-1915-3p, hsa-miR-192-5p, hsa-miR-193b-3p, hsa-miR-197-3p, hsa-miR-1976, hsa-miR-200c-3p, hsa-miR-20a-3p, hsa-miR-20a-5p,
hsa-miR-20b-5p, hsa-miR-21-5p, hsa-miR-211-3p, hsa-miR-2116-3p, hsa-miR-212-5p, hsa-miR-215-5p, hsa-miR-216b-3p, hsa-miR-223-3p, hsa-miR-23b-3p, hsa-miR-2681-3p, hsa-miR-2681-5p, hsa-miR-26a-5p, hsa-miR-26b-5p, hsa-miR-27b-3p, hsa-miR-2909, hsa-miR-29a-3p, hsa-miR-301a-3p, hsa-miR-302a-3p, hsa-miR-302b-3p, hsa-miR-302c-3p, hsa-miR-302d-3p, hsa-miR-302e, hsa-miR-30a-5p, hsa-miR-30b-5p, hsa-miR-30c-5p,
hsa-miR-3125, hsa-miR-3150b-3p, hsa-miR-3153, hsa-miR-3158-3p, hsa-miR-3160-5p, hsa-miR-3166, hsa-miR-3189-3p, hsa-miR-3194-3p, hsa-miR-324-3p, hsa-miR-329-3p, hsa-miR-331-3p, hsa-miR-345-3p, hsa-miR-3609, hsa-miR-361-3p, hsa-miR-361-5p, hsa-miR-362-3p, hsa-miR-362-5p, hsa-miR-3622b-5p, hsa-miR-3652, hsa-miR-3655, hsa-miR-3657, hsa-miR-3667-3p, hsa-miR-3672, hsa-miR-3679-3p, hsa-miR-372-3p,
hsa-miR-373-3p, hsa-miR-374b-3p, hsa-miR-375-3p, hsa-miR-376a-3p, hsa-miR-376b-3p, hsa-miR-3912-5p, hsa-miR-3916, hsa-miR-3927-3p, hsa-miR-3941, hsa-miR-412-3p, hsa-miR-4257, hsa-miR-4270, hsa-miR-4279, hsa-miR-4290, hsa-miR-431-5p, hsa-miR-4326, hsa-miR-433-5p, hsa-miR-4430, hsa-miR-4441, hsa-miR-4446-3p, hsa-miR-4458, hsa-miR-4477a, hsa-miR-4492, hsa-miR-4498, hsa-miR-4500,
hsa-miR-4505, hsa-miR-450b-3p, hsa-miR-4524a-3p, hsa-miR-454-5p, hsa-miR-4632-3p, hsa-miR-4643, hsa-miR-4650-3p, hsa-miR-466, hsa-miR-4668-5p, hsa-miR-4669, hsa-miR-4691-5p, hsa-miR-4695-3p, hsa-miR-4699-3p, hsa-miR-4705, hsa-miR-4711-3p, hsa-miR-4713-5p, hsa-miR-4716-5p, hsa-miR-4722-3p, hsa-miR-4726-3p, hsa-miR-4731-5p, hsa-miR-4753-3p, hsa-miR-4762-5p, hsa-miR-4766-5p, hsa-miR-4768-5p, hsa-miR-4772-3p,
hsa-miR-4772-5p, hsa-miR-4784, hsa-miR-4789-3p, hsa-miR-4789-5p, hsa-miR-4797-5p, hsa-miR-495-5p, hsa-miR-497-3p, hsa-miR-5001-5p, hsa-miR-5007-5p, hsa-miR-500a-5p, hsa-miR-500b-3p, hsa-miR-500b-5p, hsa-miR-5010-3p, hsa-miR-5088-5p, hsa-miR-5089-5p, hsa-miR-512-3p, hsa-miR-5186, hsa-miR-5193, hsa-miR-519d-3p, hsa-miR-520a-3p, hsa-miR-520b-3p, hsa-miR-520c-3p, hsa-miR-520d-3p, hsa-miR-520e-3p, hsa-miR-520g-3p,
hsa-miR-520h, hsa-miR-524-5p, hsa-miR-526b-3p, hsa-miR-532-3p, hsa-miR-542-5p, hsa-miR-548ah-5p, hsa-miR-5571-5p, hsa-miR-5582-5p, hsa-miR-5589-5p, hsa-miR-5591-3p, hsa-miR-5682, hsa-miR-5691, hsa-miR-5699-5p, hsa-miR-5787, hsa-miR-585-5p, hsa-miR-592, hsa-miR-603, hsa-miR-6084, hsa-miR-615-3p, hsa-miR-619-5p, hsa-miR-621, hsa-miR-622, hsa-miR-628-5p, hsa-miR-638, hsa-miR-6506-5p,
hsa-miR-6507-5p, hsa-miR-6515-3p, hsa-miR-660-3p, hsa-miR-660-5p, hsa-miR-6727-3p, hsa-miR-6733-3p, hsa-miR-6733-5p, hsa-miR-6734-3p, hsa-miR-6736-3p, hsa-miR-6739-5p, hsa-miR-6746-3p, hsa-miR-6747-3p, hsa-miR-6749-3p, hsa-miR-6752-3p, hsa-miR-6754-3p, hsa-miR-6754-5p, hsa-miR-6757-3p, hsa-miR-6764-5p, hsa-miR-6778-3p, hsa-miR-6779-3p, hsa-miR-6787-3p, hsa-miR-6791-3p, hsa-miR-6792-3p, hsa-miR-6793-3p, hsa-miR-6800-5p,
hsa-miR-6802-5p, hsa-miR-6804-5p, hsa-miR-6805-3p, hsa-miR-6807-5p, hsa-miR-6809-3p, hsa-miR-6814-5p, hsa-miR-6829-3p, hsa-miR-6831-5p, hsa-miR-6833-3p, hsa-miR-6836-3p, hsa-miR-6837-3p, hsa-miR-6840-3p, hsa-miR-6842-3p, hsa-miR-6847-5p, hsa-miR-6849-3p, hsa-miR-6856-3p, hsa-miR-6859-5p, hsa-miR-6864-3p, hsa-miR-6872-3p, hsa-miR-6879-3p, hsa-miR-6890-3p, hsa-miR-6894-5p, hsa-miR-7113-3p, hsa-miR-7154-3p, hsa-miR-762,
hsa-miR-765, hsa-miR-766-5p, hsa-miR-769-3p, hsa-miR-769-5p, hsa-miR-7976, hsa-miR-7977, hsa-miR-8055, hsa-miR-8062, hsa-miR-8071, hsa-miR-8485, hsa-miR-877-3p, hsa-miR-885-5p, hsa-miR-892b, hsa-miR-924, hsa-miR-92a-3p, hsa-miR-92b-3p, hsa-miR-93-5p, hsa-miR-96-3p, hsa-miR-98-5p
